# tight junction

Organism: Homo sapiens
Source: Gene Ontology annotations
Aspect: cellular component
Evidence codes: IBA biological aspect of ancestor; IDA direct assay; IEA electronic annotation; IMP mutant phenotype; ISS sequence or structural similarity; NAS non-traceable author statement

A cell-cell junction that seals cells together in an epithelium in a way that prevents even small molecules from leaking from one side of the sheet to the other.

Genes annotated directly (38):
- ACTB (actin beta): located in, IDA (part of intestinal epithelial cell) PMID:22855531
- AFDN (afadin, adherens junction formation factor): located in, IDA (part of epidermal cell) PMID:27815408
- CLDN1 (claudin 1): located in, IDA (part of brain microvascular endothelial cell) PMID:30734065; IEA
- CLDN10 (claudin 10): located in, IDA PMID:19383724; IDA PMID:35650657
- CLDN11 (claudin 11): located in, IDA (part of brain microvascular endothelial cell) PMID:30734065; IEA
- CLDN15 (claudin 15): located in, IDA PMID:31188544; IDA PMID:35650657; IEA
- CLDN16 (claudin 16): located in, IDA PMID:14628289; IDA PMID:16234325; IDA PMID:18188451; IEA
- CLDN17 (claudin 17): located in, IDA PMID:22402829; IDA PMID:26194246; IEA
- CLDN19 (claudin 19): located in, IDA PMID:18188451
- CLDN2 (claudin 2): located in, IDA PMID:20460438; IEA
- CLDN20 (claudin 20): located in, IDA (part of brain microvascular endothelial cell) PMID:30734065
- CLDN25 (claudin 25): located in, IDA (part of brain microvascular endothelial cell) PMID:30734065
- CLDN3 (claudin 3): located in, IMP PMID:20655293; IDA (part of brain microvascular endothelial cell) PMID:30734065; IEA
- CLDN4 (claudin 4): located in, IDA (part of brain microvascular endothelial cell) PMID:30734065
- CLDN5 (claudin 5): located in, IDA (part of brain microvascular endothelial cell) PMID:30734065; IEA
- CLDND1 (claudin domain containing 1): located in, IDA PMID:28244141
- CRB3 (crumbs cell polarity complex component 3): is active in, IDA PMID:14718572; IEA
- DSG3 (desmoglein 3): located in, ISS
- EPHA2 (EPH receptor A2): located in, IDA (part of epidermal cell) PMID:27815408
- F11R (F11 receptor): located in, IMP (part of intestinal epithelial cell) PMID:14749337
- GJA1 (gap junction protein alpha 1): located in, IDA (part of luminal layer of epithelium) PMID:30992345
- ILDR1 (immunoglobulin like domain containing receptor 1): located in, IDA PMID:23239027; IEA
- ILDR2 (immunoglobulin like domain containing receptor 2): located in, ISS; IEA
- JAM2 (junctional adhesion molecule 2): is active in, IBA | located in, ISS
- JAM3 (junctional adhesion molecule 3): located in, IDA (part of retinal pigment epithelial cell) PMID:19060272
- LSR (lipolysis stimulated lipoprotein receptor): located in, IDA PMID:23239027
- LUZP1 (leucine zipper protein 1): located in, ISS; IEA
- MAGI3 (membrane associated guanylate kinase, WW and PDZ domain containing 3): is active in, IDA PMID:10748157
- MAP3K1 (mitogen-activated protein kinase kinase kinase 1): located in, IDA PMID:24567356
- MARVELD2 (MARVEL domain containing 2): located in, IDA PMID:23239027; IEA
- OCLN (occludin): located in, IMP (part of brain microvascular endothelial cell) PMID:24854121; IDA (part of brain microvascular endothelial cell) PMID:30734065; IEA
- PARD3 (par-3 family cell polarity regulator): located in, NAS PMID:11257119
- PARD6A (par-6 family cell polarity regulator alpha): located in, NAS PMID:11257119
- PARD6B (par-6 family cell polarity regulator beta): located in, NAS PMID:11257119
- PARD6G (par-6 family cell polarity regulator gamma): located in, NAS PMID:11257119
- PRKCI (protein kinase C iota): located in, NAS PMID:11257119
- PRKCZ (protein kinase C zeta): located in, NAS PMID:11257119
- TJP1 (tight junction protein 1): located in, IDA (part of intestinal epithelial cell) PMID:22855531; IMP (part of brain microvascular endothelial cell) PMID:24854121; IDA (part of brain microvascular endothelial cell) PMID:27037668; IDA (part of brain microvascular endothelial cell) PMID:30734065; 1 more

Genes annotated directly: located in, IEA (5):
- TJP3 (tight junction protein 3)
- TJP2 (tight junction protein 2)
- CLDN18 (claudin 18)
- CLDN12 (claudin 12)
- PATJ (PATJ crumbs cell polarity complex component)

Complexes and other annotated entities (6):
- PAR cell polarity complex, PARD6A-PRKCI variant: located in, NAS PMID:11257119
- PAR cell polarity complex, PARD6A-PRKCZ variant: located in, NAS PMID:11257119
- PAR cell polarity complex, PARD6B-PRKCI variant: located in, NAS PMID:11257119
- PAR cell polarity complex, PARD6B-PRKCZ variant: located in, NAS PMID:11257119
- PAR cell polarity complex, PARD6G-PRKCI variant: located in, NAS PMID:11257119
- PAR cell polarity complex, PARD6G-PRKCZ variant: located in, NAS PMID:11257119

Further genes annotated to more specific terms (97):
- ADCYAP1R1 (ADCYAP receptor type I)
- AMOT (angiomotin)
- AMOTL1 (angiomotin like 1)
- AMOTL2 (angiomotin like 2)
- ANK3 (ankyrin 3)
- AOC1 (amine oxidase copper containing 1)
- APC (APC regulator of Wnt signaling pathway)
- ARHGAP17 (Rho GTPase activating protein 17)
- ARHGEF2 (Rho/Rac guanine nucleotide exchange factor 2)
- ASH1L (ASH1 like histone lysine methyltransferase)
- C1QTNF5 (C1q and TNF related 5)
- CCDC85C (coiled-coil domain containing 85C)
- CCND1 (cyclin D1)
- CDH5 (cadherin 5)
- CDK4 (cyclin dependent kinase 4)
- CGN (cingulin)
- CGNL1 (cingulin like 1)
- CLDN14 (claudin 14)
- CLDN22 (claudin 22)
- CLDN23 (claudin 23)
- CLDN24 (claudin 24)
- CLDN34 (claudin 34)
- CLDN6 (claudin 6)
- CLDN7 (claudin 7)
- CLDN8 (claudin 8)
- CLDN9 (claudin 9)
- CLMP (CXADR like cell adhesion molecule)
- CTNNB1 (catenin beta 1)
- CXADR (CXADR cell adhesion molecule)
- CYTH1 (cytohesin 1)
- CYTH2 (cytohesin 2)
- CYTH3 (cytohesin 3)
- DLG1 (discs large MAGUK scaffold protein 1)
- ECT2 (epithelial cell transforming 2)
- EPB41L4B (erythrocyte membrane protein band 4.1 like 4B)
- EPCAM (epithelial cell adhesion molecule)
- EPPK1 (epiplakin 1)
- ESAM (endothelial cell adhesion molecule)
- FRMD4A (FERM domain containing 4A)
- FRMD4B (FERM domain containing 4B)
- FRMPD2 (FERM and PDZ domain containing 2)
- FZD5 (frizzled class receptor 5)
- IGSF5 (immunoglobulin superfamily member 5)
- JAML (junction adhesion molecule like)
- LIN7A (lin-7 cell polarity scaffold A)
- LIN7B (lin-7 cell polarity scaffold B)
- LIN7C (lin-7 cell polarity scaffold C)
- MAGI1 (membrane associated guanylate kinase, WW and PDZ domain containing 1)
- MAGI2 (membrane associated guanylate kinase, WW and PDZ domain containing 2)
- MAPK15 (mitogen-activated protein kinase 15)
- MARVELD3 (MARVEL domain containing 3)
- MICALL2 (MICAL like 2)
- MPDZ (multiple PDZ domain crumbs cell polarity complex component)
- MPP7 (MAGUK p55 scaffold protein 7)
- MTDH (metadherin)
- MXRA8 (matrix remodeling associated 8)
- NHS (NHS actin remodeling regulator)
- NPHP1 (nephrocystin 1)
- NPHP4 (nephrocystin 4)
- OCEL1 (occludin/ELL domain containing 1)
- PALS1 (protein associated with LIN7 1, MAGUK p55 family member)
- PARD3B (par-3 family cell polarity regulator beta)
- PDCD6IP (programmed cell death 6 interacting protein)
- PLXDC1 (plexin domain containing 1)
- PMP22 (peripheral myelin protein 22)
- POF1B (POF1B actin binding protein)
- POPDC1 (popeye domain cAMP effector 1)
- POPDC2 (popeye domain cAMP effector 2)
- POPDC3 (popeye domain cAMP effector 3)
- RAB13 (RAB13, member RAS oncogene family)
- RAP2B (RAP2B, member of RAS oncogene family)
- RAP2C (RAP2C, member of RAS oncogene family)
- RAPGEF2 (Rap guanine nucleotide exchange factor 2)
- RIGI (RNA sensor RIG-I)
- RPGRIP1L (RPGRIP1 like)
- SAPCD2 (suppressor APC domain containing 2)
- SH3BP1 (SH3 domain binding protein 1)
- SHROOM2 (shroom family member 2)
- SIPA1L3 (signal induced proliferation associated 1 like 3)
- STRN (striatin)
- SYMPK (symplekin scaffold protein)
- SYNPO (synaptopodin)
- TACSTD2 (tumor associated calcium signal transducer 2)
- TBCD (tubulin folding cofactor D)
- TGFBR1 (transforming growth factor beta receptor 1)
- TJAP1 (tight junction associated protein 1)
- TMEM114 (transmembrane protein 114)
- TRAF4 (TNF receptor associated factor 4)
- UBN1 (ubinuclein 1)
- USP53 (ubiquitin specific peptidase 53)
- VAPA (VAMP associated protein A)
- VASP (vasodilator stimulated phosphoprotein)
- WNK3 (WNK lysine deficient protein kinase 3)
- WNK4 (WNK lysine deficient protein kinase 4)
- WWTR1 (WW domain containing transcription regulator 1)
- YAP1 (Yes1 associated transcriptional regulator)
- YBX3 (Y-box binding protein 3)

Identifier: GO:0070160
Synonyms: occluding cell junction; occluding junction
Parent terms: is a cell-cell junction
Child terms with annotated genes: bicellular tight junction (134); tricellular tight junction (4)
